Set: 16291580-Table2a
Species: Homo sapiens
Database: Harmonizome dataset GeneSigDB Published Gene Signatures
Study: PMID:16291580
Link: http://genesigdb.org/genesigdb/signaturedetail.jsp?signatureId=16291580-Table2a
Set type: PubMedID
Association: gene-PubMedID associations by PubMedID of publication reporting gene signature
Measurement: association by data aggregation

Genes (15):
CCL17 IL13RA1 CCL26 CCR7 CXCR5 IL1R1 IL13RA2 IL10RA CCL22 IL2RA CSF1 IL11RA IL6 CXCR3 IL1A
